regulation of plasma lipoprotein particle levels
Mus musculus, Gene Ontology annotations

Any process involved in the maintenance of internal levels of plasma lipoprotein particles within an organism.

Identifier: GO:0097006
Parent terms: is a regulation of biological process
Child terms with annotated genes: plasma lipoprotein particle remodeling (30); plasma lipoprotein particle assembly (26); plasma lipoprotein particle clearance (28)
Aspect: biological process
Evidence codes: IGI genetic interaction; IMP mutant phenotype; ISO sequence orthology

Genes annotated directly (8):
- Apoe (apolipoprotein E): involved in, IMP PMID:23741427
- Bloc1s6 (biogenesis of lysosomal organelles complex-1, subunit 6, pallidin): involved in, IGI with Fbn1 PMID:17496220
- Ccdc22 (coiled-coil domain containing 22): acts upstream of or within, ISO PMID:26965651
- Commd1 (COMM domain containing 1): acts upstream of or within, IMP PMID:26965651
- Dgat2 (diacylglycerol O-acyltransferase 2): involved in, IMP PMID:18252207
- Fbn1 (fibrillin 1): involved in, IGI with Bloc1s6 PMID:17496220
- Lipc (lipase C, hepatic type): involved in, ISO
- Lpcat3 (lysophosphatidylcholine acyltransferase 3): acts upstream of or within, IMP PMID:22511767

Further genes annotated to more specific terms (58):
A1cf, Abca1, Abca5, Abca7, Abcg1, Acsl3, Adipoq, Apoa1, Apoa2, Apoa4, Apoa5, Apob, Apobec1, Apoc1, Apoc2, Apoc3, Apoh, Apom, Arf1, Cd36, Ces1d, Ces1g, Cideb, Dgat1, Ehd1,
Fabp1, Fabp2, Fech, Lcat, Ldlr, Ldlrap1, Lipa, Lipg, Lmf1, Lpl, Mfsd2a, Mpo, Msr1, Mttp, Pla2g10, Pla2g12b, Pla2g2e, Pla2g3, Pla2g5, Pla2g7, Plagl2, Pltp, Pnlip, Pnliprp1, Pnliprp2,
Ppia, Rbm47, Scarb1, Soat1, Soat2, Vamp7, Vldlr, Washc1
